ribosomal small subunit binding
Candida albicans SC5314, Gene Ontology annotations

Binding to a small ribosomal subunit.

Identifier: GO:0043024
Parent terms: is a ribosome binding
Aspect: molecular function
Evidence codes: IBA biological aspect of ancestor

Genes annotated directly (3):
- RLI1 (Fe-S cluster-binding ribosome biosynthesis protein): enables, IBA
- SUI1 (translation initiation factor eIF1): enables, IBA
- TIF3 (Tif3p): enables, IBA
